GO term: Smc5-Smc6 complex
Species: Candida parapsilosis CDC317
Database: Gene Ontology annotations
Description: A conserved complex that contains a heterodimer of SMC proteins (Smc5p and Smc6p, or homologs thereof) and several other proteins, and is involved in DNA repair and maintaining cell cycle arrest following DNA damage. In S. cerevisiae, this is an octameric complex called Mms21-Smc5-Smc6 complex, with at least five of its subunits conserved in fission yeast and humans.
Identifier: GO:0030915
Parent terms: is a SUMO ligase complex; part of condensed chromosome
Aspect: cellular component
Evidence codes: IEA electronic annotation

Genes annotated directly (1):
- CPAR2_101090 (uncharacterized protein): part of, IEA
